# protein acetylation (GO:0006473)

Organism: Caenorhabditis elegans
Source: WormEnrichr library GO Biological Process GeneRIF Predicted zscore
Set type: genes predicted for the term from their co-expression with genes already linked to it

Genes (200):
aat-3, afd-1, alr-1, anoh-2, arrd-4, atf-2, atf-6, B0228.6, B0250.12, bath-9, baz-2, bed-2, bet-2, C05A9.2, C05D9.7, C05E11.3, C06B8.7, C08F1.11, C16H3.3, C17G1.5, C17H11.6, C44H9.7, cam-1, cbp-1, cdc-25.2,
ced-11, ceh-20, ceh-27, ceh-30, ceh-34, ceh-58, ceh-6, cest-17, cey-1, cfz-2, chd-3, chd-7, cls-3, cnt-2, coh-1, col-121, cpg-24, crb-1, cst-1, cutl-2, cwn-1, cwn-2, daf-19, ddr-1, ddr-2,
dep-1, dex-1, dgn-1, dlg-1, dpy-27, dsl-3, dyf-7, ebax-1, EEED8.15, EEED8.2, efn-2, efn-4, egl-46, ergi-1, eri-12, exc-9, eya-1, F14B4.1, F20C5.6, F26E4.7, F33E2.5, F33G12.6, F35D2.3, F38B6.6, F46H5.4,
F47G4.4, F52G3.1, F53B3.5, F57G12.1, F58H1.5, F59B2.8, F59C12.3, faxc-1, fbxc-40, fbxc-51, flcn-1, frm-2, gei-4, gei-8, gldi-4, gogo-1, grdn-1, ham-2, hbl-1, hil-3, his-24, hlb-1, hlh-14, hmg-1.1, hmg-1.2,
hmg-11, hmp-1, ifa-3, ife-4, igcm-3, ina-1, inx-3, jmjd-3.1, K01A2.3, K02E7.5, K09F5.6, lam-3, ldb-1, let-526, lgl-1, lin-17, lrch-1, lron-11, M03D4.4, mab-20, madd-2, magi-1, mec-8, mig-10, mig-13,
mig-2, miz-1, mnp-1, myrf-2, ncam-1, ncx-3, nhr-25, nhr-44, nlr-1, nra-3, nsy-1, nsy-4, osg-1, pat-9, pha-4, pkn-1, plx-2, pqn-53, pros-1, ptp-3, pxd-1, R03H10.2, R148.5, rabr-1, rgs-1,
rig-1, rsf-1, sax-3, scd-1, scpl-3, sdn-1, set-19, skr-21, somi-1, sox-2, spc-1, sto-1, sup-12, sup-37, syd-2, syd-9, syg-2, T02E9.5, T09B4.5, T24B8.3, T26C12.3, tag-196, tbx-2, tcl-2, ten-1,
tlp-1, toca-1, tol-1, tsp-17, tsp-21, ttx-1, ttyh-1, unc-120, unc-130, unc-5, unc-6, unc-84, vab-15, vab-23, vab-3, W03F9.4, W03G11.4, W04A8.4, Y49A10A.2, Y64G10A.7, Y67D8C.9, zag-1, zfp-1, zig-10, ZK512.1
